Piriformis syndrome
Homo sapiens, Enrichr library Rare Diseases AutoRIF ARCHS4 Predictions

Set type: genes associated with a disease
Resource: https://amp.pharm.mssm.edu/geneshot/

Genes (200):
A1CF ABCB4 ABCG8 ACOT12 ACOX2 ACSM5 ADH1A ADH1C ADH4 ADH6 AFM AGT AGXT AGXT2 AHCY AHSG AKAP1 AKR1C4 ALB ALDH4A1 AMBP ANG ANGPTL3 APCS APOA2
APOA5 APOB APOC1 APOC2 APOC3 APOC4 APOC4-APOC2 APOH APOM ARG1 ARSL ASGR1 ASGR2 ASL ATF5 BAAT C2 C2orf72 C3P1 C4A C4BPA C4B_2 C5 C6 C8A
C8B C9 CCT3 CCT6A CCT7 CFB CFHR1 CFHR2 CFHR5 CFI CPB2 CPN1 CYB5A CYP27A1 CYP2C8 CYP2C9 CYP2D6 CYP2E1 CYP4A11 CYP8B1 DIO1 DPYS EHHADH ENTPD5 EPOP
ETNK2 F11 F12 F13B F2 F5 F7 F9 FABP1 FBP1 FGA FGB FGFR4 FGG FGL1 FMO3 FMO5 FTCD G6PC1 GBP7 GJB1 GLUD1 GLYCTK GPC3 GYS2
HAO1 HAO2 HGD HGFAC HMGCS2 HNF4A HNMT HP HPD HPN HPR HPX HRG HSD17B6 HSPA9 HSPD1 INHBC ITIH1 ITIH2 ITIH3 ITIH4 KLKB1 KNG1 LAP3 LRRC59
MAT1A MBL2 MCM4 MST1 MST1P2 MTND4P20 NAT2 NR1H3 NR1I2 ORM1 ORM2 OTC PA2G4 PAH PCK2 PCYT2 PDIA6 PHB1 PLA2G12B PLG PLGLB2 PON1 POR PPIA PPIF
PRDX1 PROC PRODH2 PROZ RBP4 RP11-903H12.5 RP4-608O15.3 RPN2 SAA4 SDS SEC16B SEMA4G SEPHS2 SERPINA1 SERPINA11 SERPINA4 SERPINA5 SERPINA7 SERPINC1 SERPIND1 SERPINF2 SHMT1 SLC10A1 SLC22A1 SLC22A7
SLC27A2 SLC2A2 SLC38A3 SLC39A14 SLCO1B1 SLCO2B1 SMLR1 SORD SPAG5 SRC STEAP3 TDO2 TF TJP2 TM4SF5 TMPRSS6 UGT1A3 UGT1A4 UGT2B10 UGT2B4 UGT2B7 UNC93A UROC1 VTN XXBAC-BPG116M5.17
